Pathway: hydromorphone pharmacodynamics pathway
Species: Rattus norvegicus
Database: Rat Genome Database Pathway Ontology annotations
Description: The pathway of hydromorphone-target interaction and of the biochemical or physiological responses to drug. The drug is a mu-receptor agonist whose major effects are on the central nervous system and gastrointestinal tract. Genetic variations can cause differences in the response of the organism to the drug.
Identifier: PW:0002449
Parent terms: is a hydromorphone drug pathway
Evidence codes: ISO sequence orthology

Genes annotated directly: ISO from SMPDB (30):
Kcnip2, Pomc, Cacna1a, Grin1, Atp1b3, Atp1b4, Cacnb1, Atp1a2, Fxyd2, Slc6a4, Grin3a, Drd1, Chrna4, Slc6a2, Atp1a3, Pcsk2, Slc6a3, Atp1a1, Htr1a, Cacna2d2, Adra1a, Oprm1, Scn1b, Chrnb2, Grin2a,
Atp1b2, Kcnd2, Atp1b1, Atp1a4, Scn10a
